Organism: Homo sapiens
Source: Orphanet rare diseases and associated genes

Associated genes (1):
- MGME1 (mitochondrial genome maintenance exonuclease 1): disease-causing germline mutation(s) (loss of function), PMID:23313956

Disease: Progressive external ophthalmoplegia-myopathy-emaciation syndrome
Progressive external ophthalmoplegia-myopathy-emaciation syndrome is a rare mitochondrial oxidative phosphorylation disorder due to nuclear DNA anomalies characterized by progressive external ophthalmoplegia without diplopia, cerebellar atrophy, proximal skeletal muscle weakness with generalized muscle wasting, profound emaciation, respiratory failure, spinal deformity and facial muscle weakness (manifesting with ptosis, dysphonia, dysphagia and nasal speech). Intellectual disability, gastrointestinal symptoms (e.g. nausea, abdominal fullness, and loss of appetite), dilated cardiomyopathy and renal colic have also been reported.
Identifier: ORPHA:352447
Parent terms: is a Mitochondrial DNA maintenance syndrome; is a Neurometabolic disease; is a Mitochondrial myopathy; is a Rare syndromic intellectual disability without multiple congenital anomalies/dysmorphic syndrome; is a Rare genetic neuromuscular disorder with ocular motility/alignment anomaly; is a Rare neuromuscular disorder with ocular motility/alignment anomaly
